Organism: Homo sapiens
Source: Gene Ontology annotations
Aspect: biological process
Evidence codes: IBA biological aspect of ancestor; IDA direct assay

Genes annotated directly (7):
- SLC36A3 (solute carrier family 36 member 3): involved in, IBA
- SLC36A4 (solute carrier family 36 member 4): involved in, IDA PMID:21097500; IBA
- SLC36A2 (solute carrier family 36 member 2): involved in, IBA
- SFXN1 (sideroflexin 1): involved in, IDA PMID:30442778
- SLC1A4 (solute carrier family 1 member 4): involved in, IDA PMID:8101838; IDA PMID:8340364; IDA PMID:8910405
- SLC38A3 (solute carrier family 38 member 3): involved in, IDA PMID:10823827
- SLC36A1 (solute carrier family 36 member 1): involved in, IBA

Further genes annotated to more specific terms (4):
SLC38A4, SLC38A5, SLC3A2, SLC7A8

GO term: L-alanine transport
The directed movement of L-alanine, the L-enantiomer of 2-aminopropanoic acid, into, out of or within a cell, or between cells, by means of some agent such as a transporter or pore.
Identifier: GO:0015808
Parent terms: is a L-amino acid transport; is a alanine transport
Child terms with annotated genes: L-alanine transmembrane transport (5)
